Transcription factor: AT5G66940 (part 1 of 6)
Species: Arabidopsis thaliana
Database: AGRIS AtRegNet

DAP-seq targets, PMID 27203113 (14268):
3BETAHSD/D1, 3BETAHSD/D2, 3xHMG-box1, 4CL1, 4CL2, 4CL3, 4CL5, 4CL8, 5-FCL, 5PTASE11, 5PTase14, A/N-InvB, A/N-InvC, A/N-InvD, AAC1, AACT1, AAE11, AAE12, AAE13, AAE15, AAE16, AAE17, AAE18, AAE2, AAE3,
AAP1, AAP3, AAP5, AAP7, AAPT1, AAPT2, AAR3, AARE, AAT, AATP1, ABA1, ABA2, ABA4, ABCA1, ABCA11, ABCA3, ABCA4, ABCA8, ABCA9, ABCB1, ABCB11, ABCB12, ABCB15, ABCB18, ABCB19,
ABCB2, ABCB21, ABCB22, ABCB24, ABCB25, ABCB27, ABCB28, ABCB3, ABCB6, ABCB9, ABCC1, ABCC12, ABCC13, ABCC2, ABCC3, ABCC4, ABCC5, ABCC8, ABCD1, ABCF1, ABCG1, ABCG10, ABCG11, ABCG12, ABCG13,
ABCG14, ABCG16, ABCG18, ABCG2, ABCG21, ABCG22, ABCG24, ABCG25, ABCG28, ABCG3, ABCG33, ABCG34, ABCG37, ABCG38, ABCG39, ABCG4, ABCG40, ABCG41, ABCG42, ABCG5, ABCG6, ABCG9, ABCI11, ABCI14, ABCI20,
ABCI8, ABCI9, ABF1, ABF2, ABF4, ABI1, ABI2, ABI3, ABIL2, ABO1, ABO3, ABO5, ABP1, ABR1, ABS2, ACA1, ACA10, ACA2, ACA3, ACA4, ACA8, ACBP1, ACBP2, ACC1, ACD2,
ACD32.1, ACD5, ACD6, ACDO1, ACHT3, ACHT4, ACHT5, ACI1, ACL, ACLA-1, ACLA-3, ACLB-1, ACO1, ACO2, ACO3, ACP2, ACP5, ACR1, ACR10, ACR11, ACR3, ACR4, ACR5, ACR7, ACR8,
ACS, ACS10, ACS11, ACS4, ACS5, ACS6, ACS7, ACS8, ACS9, ACT1, ACT11, ACT7, ACT8, ACT9, ACYB-2, ADAP, ADC2, ADF1, ADF5, ADG1, ADK1, ADK2, ADNT1, ADR1, ADR1-L2,
ADS1, ADS2, ADSS, ADT4, AE7, AER, AFB3, AFB4, AFB5, AFH1, AFO, AFP1, AFP2, AFP3, AFR, AG, AGAL1, AGAL2, AGB1, AGC1.7, AGC2-1, AGD1, AGD13, AGD2, AGD4,
AGD6, AGD9, AGF2, AGG2, AGG3, AGK2, AGL104, AGL12, AGL15, AGL16, AGL17, AGL18, AGL20, AGL21, AGL23, AGL24, AGL28, AGL33, AGL34, AGL36, AGL39, AGL42, AGL46, AGL48, AGL56,
AGL57, AGL58, AGL6, AGL61, AGL62, AGL65, AGL66, AGL71, AGL72, AGL77, AGL79, AGL8, AGL82, AGL83, AGL86, AGL87, AGL90, AGL94, AGL95, AGO10, AGO3, AGO4, AGO6, AGO9, AGP1,
AGP10, AGP12, AGP14, AGP15, AGP18, AGP2, AGP20, AGP21, AGP23, AGP24, AGP25, AGP26, AGP27, AGP31, AGP4, AGP5, AGP6, AGP7, AGP9, AGT3, AHBP-1B, AHG1, AHG11, AHL1, AHL18,
AHL19, AHL20, AHL22, AHP1, AHP3, AHP4, AIF1, AIG1, AIG2, AIL5, AIL6, AIL7, AILP1, AIM1, AIP2, AIR1, AIR3, AIR9, AIRP1, AIRP2, AK-HSDH II, AKINBETA1, AL1, AL2, AL3,
AL5, AL6, AL7, AlaAT1, ALB3, ALC, ALD1, ALDH10A8, ALDH2B4, ALDH2B7, ALDH2C4, ALDH3H1, ALDH6B2, ALDH7B4, ALE1, ALE2, ALG10, ALL1, ALMT12, ALMT9, ALN, ALPHA DOX2, alpha-ADR, ALPHA-SNAP1, ALPHA-SNAP2,
ALPHA-VPE, ALY1, ALY3, AME3, AMS, AMSH1, AMT1;2, AMT2, AMY1, AMY3, AN3, ANAC026, ANAC087, ANK, ANL2, ANN6, ANNAT2, ANNAT3, ANNAT4, ANNAT7, ANT, ANT1, ANTR2, ANX2, AO,
AO1, AOAT2, AOC3, AOP2, AOP3, AOS, AOX1A, AP1, AP19, AP2, AP3, AP4.3A, APA1, APC2, APC3, APC4, APC8, APD1, APG7, APG8A, APK, APK1A, APK2B, APK3, APL,
APL3, APL4, APM1, APO1, APO4, APR1, APR2, APRL6, APRL7, APRR2, APRR6, APS2, APT1, APT2, APT3, APT4, APTX, APY1, APY2, AR401, AR791, ARA-2, ARA1, ARA12, ARA4,
ARA6, ARAB-1, ARABIDILLO-1, ARABIDILLO-2, ARAC9, ARAD1, ARASP, ARC5, ARCK1, AREB3, ARF1, ARF10, ARF11, ARF12, ARF13, ARF14, ARF16, ARF17, ARF18, ARF19, ARF2, ARF20, ARF21, ARF23, ARF3,
ARF4, ARF9, ARFA1B, ARFA1D, ARFB1A, ARFB1C, ARG1, ARGAH1, ARI10, ARI12, ARI13, ARI15, ARI5, ARI6, ARI8, ARI9, ARIA, ARK2, ARK3, ARL2, ARLA1A, ARLA1C, ARO1, ARO4, ARP1,
ARP4, ARP4A, ARP9, ARPC1A, ARPC4, ARR11, ARR15, ARR3, ARR4, ARR6, ARR7, ARR9, ArRABA1h, ARSK1, ARV1, ARV2, AS1, AS2, ASA1, ASB1, ASD1, ASD2, ASE1, ASF1B, ASG4,
ASG5, ASG8, ASHH1, ASHH4, ASL1, ASL15, ASL5, ASL9, ASML2, ASN3, ASP2, ASP3, ASP4, ASPG1, ASPGB1, AST56, AST91, ASY3, AT-HSFB2B, AT-IE, AT-P4H-1, At17.1, AT1G01073, AT1G01115, AT1G01240,
AT1G01250, AT1G01260, AT1G01300, AT1G01320, AT1G01390, AT1G01471, AT1G01490, AT1G01500, AT1G01630, AT1G01640, AT1G01660, AT1G01830, AT1G01840, AT1G01880, AT1G01930, AT1G02020, AT1G02040, AT1G02070, AT1G02080, AT1G02110, AT1G02180, AT1G02190, AT1G02210, AT1G02260, AT1G02290,
AT1G02320, AT1G02360, AT1G02370, AT1G02380, AT1G02391, AT1G02460, AT1G02470, AT1G02490, AT1G02590, AT1G02600, AT1G02610, AT1G02620, AT1G02630, AT1G02650, AT1G02660, AT1G02710, AT1G02750, AT1G02760, AT1G02810, AT1G02890, AT1G02990, AT1G03040, AT1G03050, AT1G03180, AT1G03210,
AT1G03220, AT1G03240, AT1G03260, AT1G03270, AT1G03280, AT1G03320, AT1G03350, AT1G03365, AT1G03370, AT1G03440, AT1G03457, AT1G03520, AT1G03580, AT1G03590, AT1G03640, AT1G03720, AT1G03730, AT1G03740, AT1G03820, AT1G03830, AT1G03920, AT1G03982, AT1G04000, AT1G04030, AT1G04040,
AT1G04140, AT1G04171, AT1G04210, AT1G04290, AT1G04300, AT1G04320, AT1G04330, AT1G04340, AT1G04360, AT1G04425, AT1G04430, AT1G04480, AT1G04500, AT1G04501, AT1G04570, AT1G04625, AT1G04670, AT1G04680, AT1G04684, AT1G04790, AT1G04800, AT1G04840, AT1G04880, AT1G04900, AT1G04985,
AT1G04990, AT1G05020, AT1G05030, AT1G05060, AT1G05085, AT1G05170, AT1G05205, AT1G05240, AT1G05291, AT1G05310, AT1G05330, AT1G05340, AT1G05370, AT1G05430, AT1G05450, AT1G05520, AT1G05540, AT1G05550, AT1G05562, AT1G05577, AT1G05640, AT1G05650, AT1G05675, AT1G05710, AT1G05785,
AT1G05805, AT1G05894, AT1G05920, AT1G05930, AT1G05950, AT1G06020, AT1G06060, AT1G06070, AT1G06137, AT1G06148, AT1G06149, AT1G06170, AT1G06200, AT1G06340, AT1G06360, AT1G06420, AT1G06450, AT1G06475, AT1G06500, AT1G06550, AT1G06590, AT1G06690, AT1G06700, AT1G06710, AT1G06810,
AT1G06840, AT1G06880, AT1G06890, AT1G06930, AT1G06960, AT1G06980, AT1G07030, AT1G07040, AT1G07100, AT1G07128, AT1G07135, AT1G07170, AT1G07200, AT1G07210, AT1G07220, AT1G07280, AT1G07300, AT1G07380, AT1G07440, AT1G07470, AT1G07473, AT1G07480, AT1G07520, AT1G07550, AT1G07580,
AT1G07650, AT1G07690, AT1G07710, AT1G07728, AT1G07750, AT1G07760, AT1G07850, AT1G07870, AT1G07930, AT1G07990, AT1G08050, AT1G08125, AT1G08165, AT1G08220, AT1G08270, AT1G08315, AT1G08350, AT1G08710, AT1G08800, AT1G08890, AT1G08910, AT1G08940, AT1G09010, AT1G09040, AT1G09050,
AT1G09110, AT1G09170, AT1G09195, AT1G09200, AT1G09250, AT1G09260, AT1G09280, AT1G09320, AT1G09360, AT1G09400, AT1G09410, AT1G09440, AT1G09460, AT1G09550, AT1G09575, AT1G09580, AT1G09625, AT1G09660, AT1G09730, AT1G09812, AT1G09820, AT1G09880, AT1G09920, AT1G09932, AT1G09980,
AT1G10020, AT1G10095, AT1G10120, AT1G10140, AT1G10220, AT1G10260, AT1G10300, AT1G10385, AT1G10410, AT1G10417, AT1G10455, AT1G10530, AT1G10585, AT1G10610, AT1G10640, AT1G10650, AT1G10652, AT1G10682, AT1G10690, AT1G10740, AT1G10747, AT1G10750, AT1G10790, AT1G10810, AT1G10820,
AT1G10850, AT1G10865, AT1G10890, AT1G10900, AT1G11030, AT1G11060, AT1G11070, AT1G11090, AT1G11112, AT1G11120, AT1G11125, AT1G11160, AT1G11170, AT1G11175, AT1G11185, AT1G11210, AT1G11220, AT1G11362, AT1G11370, AT1G11380, AT1G11572, AT1G11660, AT1G11670, AT1G11700, AT1G11710,
AT1G11730, AT1G11820, AT1G11915, AT1G11925, AT1G11930, AT1G11940, AT1G11950, AT1G11960, AT1G12000, AT1G12015, AT1G12050, AT1G12070, AT1G12080, AT1G12100, AT1G12120, AT1G12170, AT1G12180, AT1G12190, AT1G12250, AT1G12320, AT1G12330, AT1G12380, AT1G12423, AT1G12490, AT1G12500,
AT1G12590, AT1G12630, AT1G12650, AT1G12672, AT1G12720, AT1G12790, AT1G12805, AT1G12830, AT1G12930, AT1G12960, AT1G13000, AT1G13195, AT1G13200, AT1G13230, AT1G13240, AT1G13310, AT1G13360, AT1G13370, AT1G13380, AT1G13390, AT1G13485, AT1G13550, AT1G13570, AT1G13605, AT1G13607,
AT1G13630, AT1G13635, AT1G13640, AT1G13670, AT1G13680, AT1G13760, AT1G13820, AT1G13920, AT1G13930, AT1G13940, AT1G13970, AT1G14010, AT1G14040, AT1G14048, AT1G14130, AT1G14180, AT1G14210, AT1G14250, AT1G14260, AT1G14330, AT1G14340, AT1G14345, AT1G14390, AT1G14450, AT1G14460,
AT1G14480, AT1G14518, AT1G14570, AT1G14580, AT1G14590, AT1G14600, AT1G14630, AT1G14640, AT1G14686, AT1G14688, AT1G14710, AT1G14755, AT1G14770, AT1G14820, AT1G14910, AT1G14930, AT1G14990, AT1G15015, AT1G15045, AT1G15090, AT1G15130, AT1G15160, AT1G15190, AT1G15230, AT1G15260,
AT1G15290, AT1G15320, AT1G15330, AT1G15400, AT1G15430, AT1G15450, AT1G15490, AT1G15560, AT1G15630, AT1G15650, AT1G15670, AT1G15740, AT1G15757, AT1G15760, AT1G15772, AT1G15840, AT1G15860, AT1G15920, AT1G16000, AT1G16040, AT1G16220, AT1G16310, AT1G16500, AT1G16510, AT1G16520,
AT1G16550, AT1G16630, AT1G16640, AT1G16670, AT1G16680, AT1G16750, AT1G16760, AT1G16770, AT1G16790, AT1G16870, AT1G16940, AT1G16960, AT1G17080, AT1G17090, AT1G17145, AT1G17150, AT1G17200, AT1G17230, AT1G17285, AT1G17300, AT1G17330, AT1G17340, AT1G17350, AT1G17360, AT1G17390,
AT1G17410, AT1G17430, AT1G17495, AT1G17500, AT1G17570, AT1G17640, AT1G17665, AT1G17680, AT1G17744, AT1G17780, AT1G17830, AT1G17930, AT1G17960, AT1G18000, AT1G18070, AT1G18090, AT1G18130, AT1G18210, AT1G18265, AT1G18270, AT1G18290, AT1G18340, AT1G18410, AT1G18440, AT1G18460,
AT1G18470, AT1G18530, AT1G18610, AT1G18660, AT1G18680, AT1G18700, AT1G18720, AT1G18740, AT1G18770, AT1G18810, AT1G18871, AT1G18900, AT1G18950, AT1G19000, AT1G19010, AT1G19025, AT1G19040, AT1G19086, AT1G19160, AT1G19230, AT1G19320, AT1G19330, AT1G19370, AT1G19410, AT1G19420,
AT1G19430, AT1G19500, AT1G19530, AT1G19540, AT1G19550, AT1G19560, AT1G19600, AT1G19620, AT1G19680, AT1G19690, AT1G19830, AT1G19835, AT1G19840, AT1G19990, AT1G20070, AT1G20100, AT1G20120, AT1G20132, AT1G20135, AT1G20180, AT1G20220, AT1G20300, AT1G20360, AT1G20380, AT1G20390,
AT1G20400, AT1G20405, AT1G20470, AT1G20500, AT1G20530, AT1G20540, AT1G20550, AT1G20640, AT1G20680, AT1G20690, AT1G20720, AT1G20735, AT1G20740, AT1G20760, AT1G20800, AT1G20820, AT1G20823, AT1G20910, AT1G20940, AT1G20967, AT1G20970, AT1G21000, AT1G21010, AT1G21060, AT1G21065,
AT1G21090, AT1G21140, AT1G21150, AT1G21160, AT1G21286, AT1G21300, AT1G21320, AT1G21323, AT1G21327, AT1G21340, AT1G21350, AT1G21440, AT1G21475, AT1G21490, AT1G21500, AT1G21510, AT1G21520, AT1G21525, AT1G21528, AT1G21530, AT1G21560, AT1G21590, AT1G21651, AT1G21660, AT1G21670,
AT1G21730, AT1G21738, AT1G21800, AT1G21810, AT1G21830, AT1G21835, AT1G21945, AT1G21960, AT1G21975, AT1G21990, AT1G22010, AT1G22030, AT1G22040, AT1G22060, AT1G22065, AT1G22080, AT1G22100, AT1G22110, AT1G22140, AT1G22160, AT1G22170, AT1G22180, AT1G22190, AT1G22230, AT1G22290,
AT1G22330, AT1G22350, AT1G22410, AT1G22420, AT1G22440, AT1G22480, AT1G22490, AT1G22570, AT1G22600, AT1G22610, AT1G22630, AT1G22700, AT1G22720, AT1G22730, AT1G22767, AT1G22882, AT1G22885, AT1G22930, AT1G22950, AT1G22980, AT1G23000, AT1G23030, AT1G23040, AT1G23070, AT1G23074,
AT1G23100, AT1G23130, AT1G23149, AT1G23150, AT1G23170, AT1G23180, AT1G23201, AT1G23205, AT1G23230, AT1G23240, AT1G23250, AT1G23270, AT1G23330, AT1G23340, AT1G23350, AT1G23390, AT1G23440, AT1G23450, AT1G23500, AT1G23510, AT1G23530, AT1G23560, AT1G23620, AT1G23700, AT1G23710,
AT1G23720, AT1G23790, AT1G23810, AT1G23830, AT1G23910, AT1G23920, AT1G23940, AT1G24000, AT1G24030, AT1G24060, AT1G24130, AT1G24140, AT1G24148, AT1G24160, AT1G24200, AT1G24210, AT1G24212, AT1G24256, AT1G24265, AT1G24320, AT1G24388, AT1G24420, AT1G24530, AT1G24560, AT1G24570,
AT1G24575, AT1G24577, AT1G24600, AT1G24640, AT1G24650, AT1G24686, AT1G24735, AT1G24792, AT1G25230, AT1G25240, AT1G25300, AT1G25320, AT1G25390, AT1G25460, AT1G25472, AT1G25500, AT1G25530, AT1G25550, AT1G25570, AT1G26170, AT1G26190, AT1G26235, AT1G26290, AT1G26330, AT1G26450,
AT1G26540, AT1G26550, AT1G26558, AT1G26590, AT1G26610, AT1G26620, AT1G26680, AT1G26720, AT1G26730, AT1G26761, AT1G26762, AT1G26773, AT1G26790, AT1G26798, AT1G26799, AT1G26800, AT1G26815, AT1G26850, AT1G26911, AT1G26916, AT1G26921, AT1G26930, AT1G26940, AT1G26950, AT1G26970,
AT1G27008, AT1G27020, AT1G27040, AT1G27050, AT1G27070, AT1G27100, AT1G27135, AT1G27170, AT1G27180, AT1G27190, AT1G27200, AT1G27210, AT1G27220, AT1G27240, AT1G27250, AT1G27290, AT1G27300, AT1G27330, AT1G27461, AT1G27530, AT1G27570, AT1G27580, AT1G27595, AT1G27610, AT1G27620,
AT1G27640, AT1G27660, AT1G27670, AT1G27690, AT1G27710, AT1G27750, AT1G27752, AT1G27860, AT1G27900, AT1G27921, AT1G28000, AT1G28002, AT1G28007, AT1G28020, AT1G28040, AT1G28060, AT1G28070, AT1G28080, AT1G28090, AT1G28100, AT1G28120, AT1G28135, AT1G28160, AT1G28180, AT1G28190,
AT1G28280, AT1G28305, AT1G28310, AT1G28390, AT1G28395, AT1G28400, AT1G28410, AT1G28510, AT1G28570, AT1G28580, AT1G28591, AT1G28630, AT1G28730, AT1G28920, AT1G29000, AT1G29010, AT1G29025, AT1G29080, AT1G29090, AT1G29100, AT1G29120, AT1G29160, AT1G29190, AT1G29195, AT1G29240,
AT1G29270, AT1G29290, AT1G29310, AT1G29320, AT1G29357, AT1G29550, AT1G29560, AT1G29600, AT1G29620, AT1G29640, AT1G29650, AT1G29660, AT1G29670, AT1G29715, AT1G29730, AT1G29740, AT1G29785, AT1G29820, AT1G29840, AT1G29850, AT1G29950, AT1G29965, AT1G29980, AT1G30016, AT1G30030,
AT1G30050, AT1G30060, AT1G30070, AT1G30080, AT1G30090, AT1G30190, AT1G30200, AT1G30260, AT1G30280, AT1G30282, AT1G30320, AT1G30340, AT1G30350, AT1G30430, AT1G30470, AT1G30600, AT1G30660, AT1G30710, AT1G30740, AT1G30760, AT1G30795, AT1G30820, AT1G30830, AT1G30845, AT1G30860,
AT1G30910, AT1G30920, AT1G30925, AT1G30930, AT1G30945, AT1G31030, AT1G31050, AT1G31072, AT1G31163, AT1G31175, AT1G31210, AT1G31220, AT1G31245, AT1G31250, AT1G31310, AT1G31319, AT1G31355, AT1G31370, AT1G31380, AT1G31430, AT1G31440, AT1G31485, AT1G31490, AT1G31520, AT1G31530,
AT1G31540, AT1G31550, AT1G31710, AT1G31772, AT1G31780, AT1G31850, AT1G31875, AT1G31900, AT1G31910, AT1G31935, AT1G31940, AT1G31983, AT1G31990, AT1G32020, AT1G32030, AT1G32090, AT1G32110, AT1G32140, AT1G32172, AT1G32190, AT1G32250, AT1G32280, AT1G32337, AT1G32360, AT1G32390,
AT1G32460, AT1G32470, AT1G32520, AT1G32570, AT1G32585, AT1G32650, AT1G32670, AT1G32690, AT1G32720, AT1G32740, AT1G32780, AT1G32830, AT1G32860, AT1G32890, AT1G32920, AT1G32928, AT1G32930, AT1G32980, AT1G33030, AT1G33055, AT1G33070, AT1G33080, AT1G33090, AT1G33100, AT1G33102,
AT1G33110, AT1G33170, AT1G33200, AT1G33220, AT1G33230, AT1G33250, AT1G33260, AT1G33300, AT1G33330, AT1G33340, AT1G33440, AT1G33450, AT1G33470, AT1G33475, AT1G33480, AT1G33530, AT1G33550, AT1G33600, AT1G33607, AT1G33680, AT1G33700, AT1G33709, AT1G33740, AT1G33770, AT1G33780,
AT1G33785, AT1G33790, AT1G33817, AT1G33835, AT1G33840, AT1G33860, AT1G33870, AT1G33880, AT1G33890, AT1G33900, AT1G33910, AT1G33930, AT1G34010, AT1G34030, AT1G34047, AT1G34060, AT1G34095, AT1G34150, AT1G34160, AT1G34250, AT1G34270, AT1G34320, AT1G34400, AT1G34405, AT1G34419,
AT1G34420, AT1G34440, AT1G34470, AT1G34530, AT1G34545, AT1G34560, AT1G34570, AT1G34575, AT1G34590, AT1G34640, AT1G34660, AT1G34740, AT1G34750, AT1G34904, AT1G35143, AT1G35146, AT1G35170, AT1G35183, AT1G35186, AT1G35190, AT1G35200, AT1G35210, AT1G35220, AT1G35255, AT1G35270,
AT1G35290, AT1G35330, AT1G35333, AT1G35350, AT1G35360, AT1G35370, AT1G35375, AT1G35410, AT1G35461, AT1G35480, AT1G35500, AT1G35510, AT1G35513, AT1G35535, AT1G35537, AT1G35560, AT1G35570, AT1G35600, AT1G35625, AT1G35630, AT1G35660, AT1G35663, AT1G35745, AT1G35780, AT1G35820,
AT1G35830, AT1G35840, AT1G35880, AT1G35900, AT1G35920, AT1G35930, AT1G35950, AT1G35960, AT1G35980, AT1G36010, AT1G36020, AT1G36030, AT1G36035, AT1G36040, AT1G36050, AT1G36060, AT1G36070, AT1G36078, AT1G36095, AT1G36100, AT1G36110, AT1G36140, AT1G36185, AT1G36190, AT1G36200,
AT1G36210, AT1G36230, AT1G36250, AT1G36260, AT1G36280, AT1G36290, AT1G36300, AT1G36310, AT1G36320, AT1G36350, AT1G36380, AT1G36406, AT1G36420, AT1G36450, AT1G36480, AT1G36485, AT1G36510, AT1G36580, AT1G36622, AT1G36650, AT1G36660, AT1G36670, AT1G36675, AT1G36700, AT1G36730,
AT1G36732, AT1G36745, AT1G36750, AT1G36763, AT1G36880, AT1G36890, AT1G36910, AT1G36920, AT1G36922, AT1G36927, AT1G36933, AT1G36936, AT1G36940, AT1G36942, AT1G36950, AT1G36960, AT1G36970, AT1G36990, AT1G36992, AT1G37000, AT1G37020, AT1G37036, AT1G37037, AT1G37038, AT1G37045,
AT1G37057, AT1G37070, AT1G37090, AT1G37113, AT1G37120, AT1G37999, AT1G38149, AT1G38185, AT1G38416, AT1G38550, AT1G40078, AT1G40089, AT1G40470, AT1G41755, AT1G41840, AT1G41855, AT1G41860, AT1G41870, AT1G42160, AT1G42310, AT1G42350, AT1G42385, AT1G42390, AT1G42420, AT1G42430,
AT1G42440, AT1G42450, AT1G42460, AT1G42470, AT1G42480, AT1G42520, AT1G42525, AT1G42570, AT1G42580, AT1G42650, AT1G42700, AT1G42703, AT1G42710, AT1G42740, AT1G42816, AT1G42852, AT1G42888, AT1G42924, AT1G42980, AT1G43000, AT1G43020, AT1G43030, AT1G43040, AT1G43060, AT1G43120,
AT1G43140, AT1G43145, AT1G43150, AT1G43171, AT1G43260, AT1G43270, AT1G43300, AT1G43330, AT1G43387, AT1G43570, AT1G43575, AT1G43624, AT1G43665, AT1G43666, AT1G43667, AT1G43675, AT1G43680, AT1G43690, AT1G43715, AT1G43723, AT1G43724, AT1G43730, AT1G43775, AT1G43777, AT1G43810,
AT1G43820, AT1G43845, AT1G43883, AT1G43897, AT1G43910, AT1G43940, AT1G43980, AT1G43997, AT1G44000, AT1G44010, AT1G44020, AT1G44030, AT1G44060, AT1G44075, AT1G44085, AT1G44120, AT1G44150, AT1G44160, AT1G44191, AT1G44542, AT1G44608, AT1G44641, AT1G44674, AT1G44740, AT1G44760,
AT1G44790, AT1G44810, AT1G44830, AT1G44890, AT1G44920, AT1G44940, AT1G44990, AT1G45010, AT1G45140, AT1G45150, AT1G45160, AT1G45180, AT1G45207, AT1G45223, AT1G45225, AT1G45231, AT1G45332, AT1G45688, AT1G45760, AT1G45832, AT1G46192, AT1G46336, AT1G46552, AT1G46840, AT1G47300,
AT1G47317, AT1G47330, AT1G47340, AT1G47360, AT1G47370, AT1G47380, AT1G47400, AT1G47405, AT1G47410, AT1G47435, AT1G47460, AT1G47495, AT1G47530, AT1G47610, AT1G47625, AT1G47655, AT1G47670, AT1G47690, AT1G47740, AT1G47765, AT1G47770, AT1G47780, AT1G47783, AT1G47790, AT1G47810,
AT1G47813, AT1G47860, AT1G47900, AT1G47910, AT1G47915, AT1G47930, AT1G47940, AT1G47970, AT1G47980, AT1G48010, AT1G48040, AT1G48080, AT1G48090, AT1G48100, AT1G48145, AT1G48150, AT1G48170, AT1G48180, AT1G48195, AT1G48210, AT1G48220, AT1G48230, AT1G48250, AT1G48290, AT1G48330,
AT1G48390, AT1G48422, AT1G48510, AT1G48530, AT1G48590, AT1G48598, AT1G48610, AT1G48625, AT1G48670, AT1G48730, AT1G48745, AT1G48750, AT1G48830, AT1G48840, AT1G48870, AT1G48890, AT1G48900, AT1G48970, AT1G48980, AT1G49000, AT1G49050, AT1G49090, AT1G49110, AT1G49170, AT1G49200,
AT1G49210, AT1G49230, AT1G49250, AT1G49260, AT1G49310, AT1G49360, AT1G49370, AT1G49420, AT1G49440, AT1G49460, AT1G49470, AT1G49475, AT1G49500, AT1G49520, AT1G49560, AT1G49570, AT1G49580, AT1G49590, AT1G49610, AT1G49790, AT1G49800, AT1G49830, AT1G49832, AT1G49850, AT1G49900,
AT1G49920, AT1G49930, AT1G49940, AT1G49960, AT1G49990, AT1G50020, AT1G50060, AT1G50080, AT1G50100, AT1G50110, AT1G50120, AT1G50140, AT1G50325, AT1G50330, AT1G50380, AT1G50390, AT1G50410, AT1G50450, AT1G50470, AT1G50570, AT1G50590, AT1G50603, AT1G50630, AT1G50660, AT1G50670,
AT1G50691, AT1G50730, AT1G50732, AT1G50750, AT1G50760, AT1G50790, AT1G50800, AT1G50820, AT1G50880, AT1G50920, AT1G50950, AT1G50970, AT1G51000, AT1G51035, AT1G51050, AT1G51080, AT1G51130, AT1G51172, AT1G51175, AT1G51200, AT1G51230, AT1G51240, AT1G51290, AT1G51300, AT1G51340,
AT1G51350, AT1G51355, AT1G51380, AT1G51405, AT1G51410, AT1G51520, AT1G51538, AT1G51570, AT1G51610, AT1G51620, AT1G51645, AT1G51670, AT1G51720, AT1G51750, AT1G51790, AT1G51802, AT1G51805, AT1G51810, AT1G51820, AT1G51830, AT1G51860, AT1G51870, AT1G51890, AT1G51930, AT1G51970,
AT1G51980, AT1G52050, AT1G52110, AT1G52140, AT1G52190, AT1G52191, AT1G52211, AT1G52300, AT1G52310, AT1G52315, AT1G52320, AT1G52342, AT1G52350, AT1G52390, AT1G52415, AT1G52430, AT1G52540, AT1G52560, AT1G52565, AT1G52600, AT1G52610, AT1G52695, AT1G52696, AT1G52700, AT1G52710,
AT1G52730, AT1G52820, AT1G52825, AT1G52857, AT1G52900, AT1G52950, AT1G52990, AT1G53023, AT1G53035, AT1G53039, AT1G53050, AT1G53060, AT1G53070, AT1G53100, AT1G53163, AT1G53190, AT1G53210, AT1G53220, AT1G53282, AT1G53285, AT1G53330, AT1G53345, AT1G53350, AT1G53366, AT1G53370,
AT1G53380, AT1G53400, AT1G53410, AT1G53430, AT1G53560, AT1G53610, AT1G53620, AT1G53625, AT1G53635, AT1G53640, AT1G53660, AT1G53705, AT1G53785, AT1G53800, AT1G53860, AT1G53935, AT1G53950, AT1G53980, AT1G54010, AT1G54020, AT1G54070, AT1G54095, AT1G54120, AT1G54200, AT1G54220,
AT1G54240, AT1G54310, AT1G54410, AT1G54430, AT1G54440, AT1G54460, AT1G54575, AT1G54620, AT1G54660, AT1G54700, AT1G54730, AT1G54750, AT1G54775, AT1G54790, AT1G54820, AT1G54840, AT1G54860, AT1G54880, AT1G54890, AT1G54905, AT1G54950, AT1G54955, AT1G55070, AT1G55100, AT1G55152,
AT1G55200, AT1G55205, AT1G55207, AT1G55210, AT1G55220, AT1G55260, AT1G55265, AT1G55270, AT1G55360, AT1G55390, AT1G55475, AT1G55525, AT1G55530, AT1G55550, AT1G55590, AT1G55615, AT1G55680, AT1G55690, AT1G55700, AT1G55710, AT1G55750, AT1G55760, AT1G55800, AT1G55820, AT1G55840,
AT1G55928, AT1G55950, AT1G55960, AT1G55964, AT1G56020, AT1G56090, AT1G56130, AT1G56140, AT1G56150, AT1G56210, AT1G56230, AT1G56242, AT1G56385, AT1G56390, AT1G56400, AT1G56415, AT1G56418, AT1G56423, AT1G56460, AT1G56500, AT1G56530, AT1G56553, AT1G56610, AT1G56612, AT1G56620,
AT1G56630, AT1G56640, AT1G56660, AT1G56670, AT1G56700, AT1G57530, AT1G57550, AT1G57600, AT1G57610, AT1G57650, AT1G57670, AT1G57690, AT1G57700, AT1G57710, AT1G57760, AT1G57765, AT1G57775, AT1G57777, AT1G57780, AT1G57790, AT1G57810, AT1G57840, AT1G57850, AT1G57860, AT1G58007,
AT1G58010, AT1G58025, AT1G58037, AT1G58040, AT1G58055, AT1G58070, AT1G58090, AT1G58110, AT1G58120, AT1G58122, AT1G58130, AT1G58170, AT1G58235, AT1G58242, AT1G58248, AT1G58265, AT1G58280, AT1G58400, AT1G58410, AT1G58420, AT1G58460, AT1G58590, AT1G58602, AT1G59453, AT1G59535,
AT1G59550, AT1G59630, AT1G59660, AT1G59710, AT1G59722, AT1G59740, AT1G59780, AT1G59790, AT1G59800, AT1G59835, AT1G59850, AT1G59885, AT1G60010, AT1G60060, AT1G60070, AT1G60095, AT1G60120, AT1G60150, AT1G60160, AT1G60230, AT1G60310, AT1G60580, AT1G60590, AT1G60610, AT1G60640,
AT1G60670, AT1G60680, AT1G60740, AT1G60783, AT1G60820, AT1G60890, AT1G60900, AT1G60970, AT1G60990, AT1G60995, AT1G61060, AT1G61065, AT1G61080, AT1G61090, AT1G61093, AT1G61095, AT1G61097, AT1G61105, AT1G61165, AT1G61170, AT1G61180, AT1G61230, AT1G61240, AT1G61255, AT1G61260,
AT1G61270, AT1G61300, AT1G61320, AT1G61350, AT1G61353, AT1G61360, AT1G61370, AT1G61390, AT1G61420, AT1G61470, AT1G61550, AT1G61600, AT1G61620, AT1G61650, AT1G61660, AT1G61667, AT1G61730, AT1G61740, AT1G61750, AT1G61760, AT1G61795, AT1G61840, AT1G61850, AT1G61890, AT1G61900,
AT1G61910, AT1G61920, AT1G61930, AT1G61980, AT1G62030, AT1G62045, AT1G62050, AT1G62070, AT1G62095, AT1G62120, AT1G62170, AT1G62181, AT1G62210, AT1G62250, AT1G62270, AT1G62290, AT1G62301, AT1G62305, AT1G62310, AT1G62320, AT1G62370, AT1G62410, AT1G62420, AT1G62421, AT1G62480,
AT1G62500, AT1G62520, AT1G62650, AT1G62660, AT1G62766, AT1G62790, AT1G62840, AT1G62863, AT1G62870, AT1G62880, AT1G62900, AT1G62950, AT1G62970, AT1G63010, AT1G63060, AT1G63080, AT1G63100, AT1G63105, AT1G63110, AT1G63140, AT1G63170, AT1G63200, AT1G63205, AT1G63206, AT1G63220,
AT1G63230, AT1G63240, AT1G63290, AT1G63295, AT1G63300, AT1G63320, AT1G63410, AT1G63420, AT1G63430, AT1G63470, AT1G63480, AT1G63490, AT1G63520, AT1G63580, AT1G63640, AT1G63720, AT1G63730, AT1G63740, AT1G63750, AT1G63810, AT1G63820, AT1G63835, AT1G63850, AT1G63855, AT1G63870,
AT1G63920, AT1G63950, AT1G63960, AT1G64050, AT1G64100, AT1G64140, AT1G64142, AT1G64150, AT1G64180, AT1G64195, AT1G64235, AT1G64290, AT1G64330, AT1G64355, AT1G64385, AT1G64405, AT1G64450, AT1G64470, AT1G64510, AT1G64540, AT1G64572, AT1G64610, AT1G64620, AT1G64625, AT1G64700
